Organism: Mus musculus
Source: miEAA, miRPathDB GO Biological process mature

microRNAs (1):
mmu-miR-27a-5p

microRNA set: positive regulation of growth
